GO term: U2-type precatalytic spliceosome
Species: Xenopus tropicalis
Database: Gene Ontology annotations
Description: A spliceosomal complex that is formed by the recruitment of the preassembled U4/U6.U5 tri-snRNP to the prespliceosome. Although all 5 snRNPs are present, the precatalytic spliceosome is catalytically inactive. The precatalytic spliceosome includes many proteins in addition to those found in the U1, U2 and U4/U6.U5 snRNPs.
Identifier: GO:0071005
Synonyms: major precatalytic spliceosome
Parent terms: is a U2-type spliceosomal complex; is a precatalytic spliceosome
Aspect: cellular component
Evidence codes: ISS sequence or structural similarity

Genes annotated directly (3):
- prpf38a (pre-mRNA processing factor 38A): part of, ISS
- smu1 (SMU1, DNA replication regulator and spliceosomal factor): part of, ISS
- prpf31 (pre-mRNA processing factor 31): part of, ISS
